polyadenylation-dependent RNA catabolic process
Candidozyma auris, Gene Ontology annotations

The chemical reactions and pathways resulting in the breakdown of an RNA molecule, initiated by the enzymatic addition of a sequence of adenylyl residues (polyadenylation) at the 3'-end of the target RNA.

Identifier: GO:0043633
Parent terms: is a RNA catabolic process; is a modification-dependent macromolecule catabolic process
Child terms with annotated genes: polyadenylation-dependent ncRNA catabolic process (1)
Aspect: biological process
Evidence codes: IEA electronic annotation

Genes annotated directly (1):
- B9J08_004051: acts upstream of or within, IEA

Further genes annotated to more specific terms (1):
- B9J08_004523
